Organism: Homo sapiens
Source: MSigDB 2026.2.Hs, GO biological process

Members (20):
- AVP (arginine vasopressin)
- AVPR1A (arginine vasopressin receptor 1A)
- CARTPT (CART prepropeptide)
- CHRNB4 (cholinergic receptor nicotinic beta 4 subunit)
- FGF12 (fibroblast growth factor 12)
- FMR1 (fragile X messenger ribonucleoprotein 1)
- GBA1 (glucosylceramidase beta 1)
- GHRL (ghrelin and obestatin prepropeptide)
- GHSR (growth hormone secretagogue receptor)
- GLRA1 (glycine receptor alpha 1)
- GRP (gastrin releasing peptide)
- HCRT (hypocretin neuropeptide precursor)
- ITGA2 (integrin subunit alpha 2)
- MTNR1B (melatonin receptor 1B)
- NALCN (sodium leak channel, non-selective)
- NALF1 (NALCN channel auxiliary factor 1)
- NPY2R (neuropeptide Y receptor Y2)
- TRPA1 (transient receptor potential cation channel subfamily A member 1)
- UNC79 (unc-79 subunit of NALCN channel complex)
- UNC80 (unc-80 subunit of NALCN channel complex)

Gene list: GOBP_REGULATION_OF_TRANSMISSION_OF_NERVE_IMPULSE
regulation of transmission of nerve impulse
Exact source: GO:0051969
